microRNA family: miR-324-5p
Species: Mus musculus
Database: TargetScan Mouse
Method: predicted from conserved seed matches in 3' UTRs; 8mer sites are usually the strongest, then 7mer-m8 and 7mer-A1

Predicted targets whose best site is 7mer-1a (29):
6430571L13Rik, Ankrd13c, Arl8b, Cd164, Chic1, Cnot2, Ddx39a, Eya4, Fbxo28, Fchsd1, Gdf6, Hnrnpa3, Itga9, Kazn, Mprip, Naa30, Nek7, Rap1a, Rgp1, Saraf, Sbno1, Sephs1, Slc25a25, Slc25a45, Smarca4,
Tbc1d16, Ube2f, Ubxn8, Zc3h4

Predicted targets whose best site is 7mer-m8 (42):
- Otub1 (OTU domain, ubiquitin aldehyde binding 1)
- Trp53inp2 (transformation related protein 53 inducible nuclear protein 2)
- Atxn7 (ataxin 7)
- Lmx1a (LIM homeobox transcription factor 1 alpha)
- Rnf169 (ring finger protein 169)
- Gjc1 (gap junction protein, gamma 1)
- Col23a1 (collagen, type XXIII, alpha 1)
- Kdm5b (lysine demethylase 5B)
- Cul5 (cullin 5)
- Mef2d (myocyte enhancer factor 2D)
- Scamp5 (secretory carrier membrane protein 5)
- Yod1 (YOD1 deubiquitinase)
- Bicc1 (BicC family RNA binding protein 1)
- Setd5 (SET domain containing 5)
- Rnf44 (ring finger protein 44)
- Rassf5 (Ras association (RalGDS/AF-6) domain family member 5)
- Ggt7 (gamma-glutamyltransferase 7)
- Slitrk4 (SLIT and NTRK-like family, member 4)
- Pbx1 (pre B cell leukemia homeobox 1)
- Dll4 (delta like canonical Notch ligand 4)
- Map3k9 (mitogen-activated protein kinase kinase kinase 9)
- Camkv (CaM kinase-like vesicle-associated)
- Zhx3 (zinc fingers and homeoboxes 3)
- Slc15a5 (solute carrier family 15, member 5)
- Prkcg (protein kinase C, gamma)
- Klf3 (Kruppel-like transcription factor 3 (basic))
- Parvb (parvin, beta)
- Gon4l (gon-4 like)
- Znrf2 (zinc and ring finger 2)
- Slc39a13 (solute carrier family 39 (metal ion transporter), member 13)
- Ran (RAN, member RAS oncogene family)
- Tet3 (tet methylcytosine dioxygenase 3)
- Ccnt1 (cyclin T1)
- Esr1 (estrogen receptor 1 (alpha))
- App (amyloid beta precursor protein)
- Gm28374
- Ints7 (integrator complex subunit 7)
- Nav1 (neuron navigator 1)
- Atp5f1b (ATP synthase F1 subunit beta)
- Lmo4 (LIM domain only 4)
- Kctd20 (potassium channel tetramerisation domain containing 20)
- Mgat3 (mannoside acetylglucosaminyltransferase 3)

Predicted targets whose best site is 8mer (67):
Adcy5, Cpne5, Rab37, Amer1, Abraxas2, Fbxo11, Mafb, Fhdc1, Frmd7, Tafa2, Tada2b, Tmem63b, Mocs1, Nipbl, Pigm, Ush2a, Klf7, Septin3, Sp1, Trim17, Gan, Cuedc2, Rtl5, Sf1, Frrs1l,
Slc39a5, St6gal2, Rdh14, Ccne1, Ccdc85a, Htt, Lime1, Tollip, Faxc, Gga2, Mlc1, Cmc2, Angptl4, Rnf214, Meox1, Cbx6, Dlg4, Ccdc24, Srek1, Suox, Wdfy2, Unc5c, Slco3a1, Zfx, Timeless,
Tmcc1, Ap1g1, Cul3, Chrna4, Rybp, 1700088E04Rik, Smc6, Hecw2, Purb, Psme3, Luc7l3, Sox1, Smurf2, Elavl1, Kcnq2, Hoxa9, Mchr1
